regulation of signaling
Xenopus tropicalis, Gene Ontology annotations

Any process that modulates the frequency, rate or extent of a signaling process.

Identifier: GO:0023051
Parent terms: is a regulation of biological process
Regulates: regulates signaling
Child terms with annotated genes: regulation of receptor recycling (3); regulation of signal transduction (1037); positive regulation of signaling (377); negative regulation of signaling (357); regulation of hormone secretion (23); regulation of trans-synaptic signaling (134)
Aspect: biological process
Further genes annotated only to more specific terms: 1178
Evidence codes: IBA biological aspect of ancestor; IEA electronic annotation

Genes annotated directly (1):
- mturn (maturin, neural progenitor differentiation regulator homolog (Xenopus)): involved in, IBA

Genes annotated directly: acts upstream of or within, IEA (14):
lmo7, gsg1l2, plk3, bmp4, cbl, cblb, nedd4, plk2, neurl1, gsg1, cblc, itsn1, gsg1l2l, rptor
